# thiol oxidase activity (GO:0016972)

Organism: Caenorhabditis elegans
Source: WormEnrichr library Coexpression Predicted GO Molecular Function 2018
Set type: genes predicted for the term from their co-expression with genes already linked to it

Genes (134):
acn-1, acox-1.2, asd-2, atg-4.1, B0198.3, bed-3, bli-3, blmp-1, bre-1, bus-17, bus-22, bus-4, bus-8, C05C8.7, C14H10.3, C23G10.7, C30A5.10, C37H5.13, C47E12.2, cdf-2, cdk-8, ceh-36, cgt-3, chs-2, ckb-4,
cogc-2, daf-19, dnbp-1, dpy-11, dpy-18, dpy-19, eat-17, elo-4, erd-2.1, exc-7, exos-8, F11E6.8, F13D11.4, F26A10.2, F26H9.5, F35H10.10, F49E10.2, gap-2, gly-8, grd-2, grh-1, ham-1, hsd-3, hut-1, inx-7,
K02G10.5, lgc-27, lin-42, lipl-6, mboa-1, mdt-9, mig-1, mig-23, mlt-11, moe-3, mom-2, myrf-1, myrf-2, nac-2, nas-37, ndk-1, nfyc-1, nhx-9, nstp-3, ntp-1, orai-1, pan-1, pcm-1, pdi-2, peb-1,
pelo-1, pfd-3, phy-2, piga-1, pst-1, pst-2, ptc-3, ptrn-1, R03E9.2, R06C1.4, R12A1.3, rab-30, rab-6.2, rga-8, ribo-1, rrc-1, scpl-3, scrt-1, sec-61.A, sfrp-1, skpt-1, slc-36.1, snpc-1.1, soc-2, spo-11,
spsb-2, src-2, srf-3, stau-1, stt-3, suox-1, swd-2.2, T04G9.4, T05G5.5, T06A4.1, T06A4.3, T12E12.6, tba-8, tbc-3, trm-1, tsp-14, ttr-52, tut-2, twf-2, unc-39, vps-25, W09D10.5, wht-2, Y18H1A.9, Y38C1AB.1,
Y39G8B.1, Y47G6A.18, Y71G12B.17, Y73E7A.8, zeel-1, zipt-7.2, ZK686.3, zmp-2, ztf-3
